Organism: Homo sapiens
Source: miEAA, miRWalk GO mature

microRNAs (42):
hsa-let-7b-5p, hsa-let-7d-5p, hsa-miR-1-3p, hsa-miR-101-3p, hsa-miR-10a-5p, hsa-miR-122-5p, hsa-miR-124-3p, hsa-miR-128-3p, hsa-miR-1301-3p, hsa-miR-132-3p, hsa-miR-142-3p, hsa-miR-148b-3p, hsa-miR-155-5p, hsa-miR-16-5p, hsa-miR-186-5p, hsa-miR-18a-3p, hsa-miR-192-5p, hsa-miR-193b-3p, hsa-miR-194-5p, hsa-miR-21-5p, hsa-miR-218-5p, hsa-miR-222-3p, hsa-miR-24-3p, hsa-miR-296-3p, hsa-miR-30a-3p,
hsa-miR-30a-5p, hsa-miR-30c-5p, hsa-miR-320a-3p, hsa-miR-335-5p, hsa-miR-34a-5p, hsa-miR-374b-5p, hsa-miR-378a-3p, hsa-miR-423-3p, hsa-miR-484, hsa-miR-652-3p, hsa-miR-744-3p, hsa-miR-744-5p, hsa-miR-760, hsa-miR-9-5p, hsa-miR-92a-3p, hsa-miR-93-3p, hsa-miR-96-5p

microRNA set: GO0048813 dendrite morphogenesis
